Leber congenital amaurosis 7
Drosophila melanogaster, Alliance of Genome Resources disease annotations

A Leber congenital amaurosis that has material basis in mutation in the CRX gene on chromosome 19q13.

Identifier: DOID:0110333
Synonyms: LCA7
Parent terms: is a monogenic disease; is a Leber congenital amaurosis
Evidence codes: IEA electronic annotation

Associated genes (1):
- oc (ocelliless): implicated via orthology, IEA based on CRX (Hsa), Crx (Mmu)
